# VON WILLEBRAND FACTOR

Organism: Homo sapiens
Source: DGIdb

Targets (4):
- F8 (coagulation factor VIII): positive modulator; ChEMBL
- F9 (coagulation factor IX): TdgClinicalTrial
- F10 (coagulation factor X): TEND, TdgClinicalTrial
- VWF (von Willebrand factor): TdgClinicalTrial
